protein O-linked glycosylation via mannose
Dictyostelium discoideum, Gene Ontology annotations

A glycoprotein biosynthetic process starting with the covalent linkage of a mannose via an alpha-glycosidic bond to the oxygen atom of a serine or threonine side chain in a protein, which can be further elongated with the sequential addition of sugar units resulting in the formation of a protein O-linked glycan.

Identifier: GO:0035269
Synonyms: protein amino acid O-linked mannosylation
Parent terms: is a protein O-linked glycosylation
Aspect: biological process
Evidence codes: IBA biological aspect of ancestor; IEA electronic annotation; ISS sequence or structural similarity

Genes annotated directly (2):
- DDB_G0275853 (transmembrane protein): involved in, IEA
- dgtB (dolichol-phosphate-mannose synthase): involved in, ISS

Genes annotated directly: involved in, IBA (5):
- gnt14 (hypothetical protein)
- gnt13 (hypothetical protein)
- DDB_G0293170 (hypothetical protein)
- gnt12 (hypothetical protein)
- gnt15 (hypothetical protein)
